microRNA set: NARG2
Species: Homo sapiens
Database: miEAA, NPInter mature

microRNAs (39):
hsa-miR-10a-3p, hsa-miR-10b-3p, hsa-miR-125a-3p, hsa-miR-125b-5p, hsa-miR-1284, hsa-miR-129-5p, hsa-miR-130a-3p, hsa-miR-149-3p, hsa-miR-154-3p, hsa-miR-155-3p, hsa-miR-216a-3p, hsa-miR-22-3p, hsa-miR-27b-3p, hsa-miR-300, hsa-miR-3064-3p, hsa-miR-3163, hsa-miR-32-3p, hsa-miR-320b, hsa-miR-320c, hsa-miR-323a-3p, hsa-miR-331-3p, hsa-miR-339-5p, hsa-miR-342-3p, hsa-miR-367-3p, hsa-miR-3681-3p,
hsa-miR-381-3p, hsa-miR-4319, hsa-miR-450a-1-3p, hsa-miR-487a-3p, hsa-miR-495-3p, hsa-miR-532-3p, hsa-miR-543, hsa-miR-5688, hsa-miR-624-3p, hsa-miR-6504-3p, hsa-miR-656-3p, hsa-miR-877-3p, hsa-miR-9-3p, hsa-miR-9-5p
